Organism: Homo sapiens
Source: MSigDB 2026.2.Hs, GO cellular component

Members (36):
ANAPC7 APC2 ARL13B BIRC5 CD34 CDC7 COPS2 DCTN1 DPYSL2 EML4 EPB41 IFT43 KIAA1143 KIF18A KLHDC8B KLHL22 KLHL4 MICAL1 MTUS2 PCIF1 PHLPP2 RAB35 RBM44 RMDN3 SEPTIN2
SEPTIN9 TEX14 TPX2 TUBB TUBB1 TUBB2A TUBB2B TUBB3 TUBB4A TUBB8 UNC119

Set: GOCC_INTERCELLULAR_BRIDGE
intercellular bridge
Exact source: GO:0045171
